# orexin receptor activity

Organism: Homo sapiens
Source: Gene Ontology annotations
Aspect: molecular function
Evidence codes: IBA biological aspect of ancestor; IDA direct assay; IEA electronic annotation

Combining with orexin to initiate a change in cell activity.

Genes annotated directly (2):
- HCRTR2 (hypocretin receptor 2): enables, IDA PMID:26950369; IEA; IBA
- HCRTR1 (hypocretin receptor 1): enables, IDA PMID:26950369; IEA

Identifier: GO:0016499
Parent terms: is a G protein-coupled peptide receptor activity
